HP_SECUNDUM_ATRIAL_SEPTAL_DEFECT
Homo sapiens, MSigDB 2026.2.Hs, Human Phenotype Ontology

Secundum atrial septal defect. A kind of atrial septum defect arising from an enlarged foramen ovale, inadequate growth of the septum secundum, or excessive absorption of the septum primum. [HPO_CONTRIBUTOR:DDD_dbrown, https://orcid.org/0000-0002-0736-9199]

Exact source: HP:0001684

Members (53):
KDM6B, TBX5, KDM5B, SH3PXD2B, PRRX1, BUB1, IFT56, COG7, GET3, RNU5B-1, NR2F2, RBSN, NKX2-5, CEP295, HEATR3, IDH1, KMT2D, USP18, ATIC, FILIP1, FLII, TRIP4, CILK1, G6PC3, MEIS2,
DHRS3, ACTC1, DOHH, H4C3, POLR3A, NF1, RPL11, STK4, NAA10, RRAGC, PGAP1, SHMT2, H4C9, ATP9A, MYH6, KDM2B, KAT6A, ADK, GDF1, EIF4A2, KDM6A, ATP2B1, PTF1A, CHD7, PRDM13,
ZNF668, EEFSEC, GATA6
